Organism: Homo sapiens
Source: Harmonizome dataset HMDB Metabolites of Enzymes
Set type: metabolite
Association: protein-metabolite associations by manual literature curation
Measurement: association by literature curation

Genes (19):
- GSTM4 (glutathione S-transferase mu 4)
- GSTM5 (glutathione S-transferase mu 5)
- GSTM1 (glutathione S-transferase mu 1)
- GSTA5 (glutathione S-transferase alpha 5)
- GSTA2 (glutathione S-transferase alpha 2)
- MGST1 (microsomal glutathione S-transferase 1)
- GSTO1 (glutathione S-transferase omega 1)
- GSTA4 (glutathione S-transferase alpha 4)
- GSTT1 (glutathione S-transferase theta 1)
- GSTM3 (glutathione S-transferase mu 3)
- MGST3 (microsomal glutathione S-transferase 3)
- GSTA3 (glutathione S-transferase alpha 3)
- GSTP1 (glutathione S-transferase pi 1)
- GSTO2 (glutathione S-transferase omega 2)
- GSTA1 (glutathione S-transferase alpha 1)
- GSTK1 (glutathione S-transferase kappa 1)
- MGST2 (microsomal glutathione S-transferase 2)
- GSTM2 (glutathione S-transferase mu 2)
- GSTT2B (glutathione S-transferase theta 2B)

Gene set: Glutathione episulfonium ion
A peptide that has formula C12H20N3O6S. (Chemical Entities of Biological Interest Ontology, CHEBI_34777)
Link: http://www.hmdb.ca/metabolites/HMDB60479
